Disease: adenosine kinase deficiency
Species: Homo sapiens
Database: GenCC gene-disease validity submissions
Identifier: MONDO:0100255

Genes (1):
- ADK (adenosine kinase): definitive (autosomal recessive, ClinGen) PMID:227870 PMID:11997462; strong (autosomal recessive, Labcorp Genetics (formerly Invitae)) PMID:21963049 PMID:26642971; supportive (autosomal recessive, Orphanet) PMID:21963049; strong (autosomal recessive, G2P) PMID:11997462 PMID:21937992; 1 more
